Disease: hypomyelinating leukodystrophy 18
Species: Rattus norvegicus
Database: Rat Genome Database disease ontology annotations
Description: A hypomyelinating leukodystrophy characterized by onset of global developmental delay in infancy or early childhood that has material basis in homozygous or compound heterozygous mutation in the DEGS1 gene on chromosome 1q42.
Identifier: DOID:0070399
Synonyms: DEGS1-RELATED CONDITION; HLD18
Parent terms: is a autosomal recessive disease; is a hypomyelinating leukodystrophy
Evidence codes: ISO sequence orthology

Genes annotated directly (1):
- Degs1 (delta(4)-desaturase, sphingolipid 1): ISO from OMIM; ISO from ClinVar PMID:25741868
